DBNL
Homo sapiens, Harmonizome dataset Pathway Commons Protein-Protein Interactions

drebrin-like.  (NCBI Entrez Gene Database, 28988)

Link: http://www.ncbi.nlm.nih.gov/gene/28988
Set type: interacting protein
Association: protein-protein associations from low-throughput or high-throughput protein-protein interaction data
Measurement: association by data aggregation

Genes (57):
ACD, AGFG1, ALAD, BAG3, CASP3, CBL, CBS, CD247, CD3D, CD3E, CD3G, CD4, CDK2, CDK4, CUL1, CYP4F8, DDX5, DNPEP, DR1, EIF2AK2, ERO1A, GON7, GPN1, GPS2, HERC2,
HLA-DRA, HLA-DRB1, HSPBP1, KDM5B, LAT, LCK, LMNA, LPP, LRSAM1, MAP3K1, MAP3K7, MAP4K1, NEURL4, OGT, P3H1, PLIN3, POT1, PPME1, RANGAP1, RB1CC1, SH2D4A, SH3BP2, SYK, TERF1, TERF2IP,
TPRKB, UBA5, UBC, UBE3A, VAV1, WDR4, ZAP70
